microRNA set: triglyceride transfer activity (GO:0140344)
Species: Homo sapiens
Database: miEAA, GO Annotations indirect mature

microRNAs (2):
hsa-miR-30c-5p hsa-miR-30e-5p
